GO term: negative regulation of intrinsic apoptotic signaling pathway in response to DNA damage
Species: Gallus gallus
Database: Gene Ontology annotations
Description: Any process that stops, prevents or reduces the frequency, rate or extent of intrinsic apoptotic signaling pathway in response to DNA damage.
Identifier: GO:1902230
Synonyms: down regulation of intrinsic apoptotic signaling pathway in response to DNA damage; down-regulation of intrinsic apoptotic signaling pathway in response to DNA damage; downregulation of intrinsic apoptotic signaling pathway in response to DNA damage
Parent terms: is a regulation of intrinsic apoptotic signaling pathway in response to DNA damage; is a negative regulation of intrinsic apoptotic signaling pathway
Regulates: negatively regulates intrinsic apoptotic signaling pathway in response to DNA damage
Child terms with annotated genes: negative regulation of intrinsic apoptotic signaling pathway in response to DNA damage by p53 class mediator (7)
Aspect: biological process
Evidence codes: IEA electronic annotation

Genes annotated directly: involved in, IEA (5):
DDIAS, CLU, TRIM32, BCL2L1, ACKR3

Further genes annotated to more specific terms (7):
ATAD5 CD74 KDM1A MIF SIRT1 TRIAP1 ZNF385A
